Organism: Homo sapiens
Source: Harmonizome dataset DisGeNET Gene-Disease Associations
Set type: disease
Association: gene-disease associations curated from genetic association studies
Measurement: genetic association by data aggregation from genome-wide association and other genetic association studies

Genes (34):
- FGF23 (fibroblast growth factor 23)
- AIP (AHR interacting HSP90 co-chaperone)
- KCNAB2 (potassium voltage-gated channel subfamily A regulatory beta subunit 2)
- RERE (arginine-glutamic acid dipeptide repeats)
- ENPP1 (ectonucleotide pyrophosphatase/phosphodiesterase 1)
- PRDM16 (PR/SET domain 16)
- ABCB1 (ATP binding cassette subfamily B member 1)
- DMP1 (dentin matrix acidic phosphoprotein 1)
- ADAMTS10 (ADAM metallopeptidase with thrombospondin type 1 motif 10)
- NOG (noggin)
- IARS2 (isoleucyl-tRNA synthetase 2, mitochondrial)
- GPR101 (G protein-coupled receptor 101)
- TTR (transthyretin)
- CD6 (CD6 molecule)
- TGFB1 (transforming growth factor beta 1)
- CALCA (calcitonin related polypeptide alpha)
- SKI (SKI proto-oncogene)
- AKT1 (AKT serine/threonine kinase 1)
- CD38 (CD38 molecule)
- IDUA (alpha-L-iduronidase)
- DYM (dymeclin)
- PRKAR1A (protein kinase cAMP-dependent type I regulatory subunit alpha)
- PDE4D (phosphodiesterase 4D)
- BMP7 (bone morphogenetic protein 7)
- BMP2 (bone morphogenetic protein 2)
- KIF21A (kinesin family member 21A)
- FBN1 (fibrillin 1)
- TBCE (tubulin folding cofactor E)
- PHEX (phosphate regulating endopeptidase X-linked)
- SERPING1 (serpin family G member 1)
- SQSTM1 (sequestosome 1)
- FGFR3 (fibroblast growth factor receptor 3)
- GABRD (gamma-aminobutyric acid type A receptor subunit delta)
- RIPPLY2 (ripply transcriptional repressor 2)

Set: Spinal Canal Stenosis
Link: https://www.disgenet.org/browser/0/1/0/C1861329
